# cytoplasmic side of Golgi membrane

Organism: Mus musculus
Source: Gene Ontology annotations
Aspect: cellular component
Evidence codes: IEA electronic annotation; ISO sequence orthology; ISS sequence or structural similarity; NAS non-traceable author statement

The leaflet of the Golgi membrane that faces the cytoplasm, including any protein embedded in, attached to, or peripherally associated with it.

Genes annotated directly (4):
- C3 (complement component 3): located in, ISO
- Cfb (complement factor B): located in, ISO
- Cfp (complement factor properdin): located in, NAS PMID:23901101; IEA; ISO
- Hid1 (HID1 domain containing): located in, ISS; IEA; ISO

Complexes and other annotated entities (1):
- Alternative pathway pathogen cell-bound C3 convertase complex C3bBbP: located in, NAS PMID:23901101

Identifier: GO:0098548
Parent terms: is a cytoplasmic side of membrane; part of Golgi membrane
